decoy receptor complex
Bos taurus, Gene Ontology annotations

A receptor complex that recognizes, binds and sequesters a specific receptor ligand to prevent it from binding to its regular receptor. May be soluble or membrane bound.

Identifier: GO:0140368
Parent terms: is a signaling receptor complex
Aspect: cellular component
Evidence codes: IEA electronic annotation

Genes annotated directly (3):
- IL22 (interleukin 22): part of, IEA
- IL22RA2 (interleukin 22 receptor subunit alpha 2): part of, IEA
- TNFSF14 (TNF superfamily member 14): part of, IEA
